embryonic placenta morphogenesis (GO:0060669)
Homo sapiens, miEAA, GO Annotations indirect mature

microRNAs (130):
hsa-let-7a-5p, hsa-miR-1-3p, hsa-miR-100-5p, hsa-miR-1207-5p, hsa-miR-1224-3p, hsa-miR-1228-3p, hsa-miR-125a-3p, hsa-miR-125b-5p, hsa-miR-1273h-5p, hsa-miR-1468-3p, hsa-miR-149-3p, hsa-miR-150-5p, hsa-miR-1914-3p, hsa-miR-1915-5p, hsa-miR-19a-3p, hsa-miR-19b-3p, hsa-miR-200b-3p, hsa-miR-200c-3p, hsa-miR-2116-3p, hsa-miR-212-5p, hsa-miR-23a-5p, hsa-miR-23b-5p, hsa-miR-30b-3p, hsa-miR-3150b-3p, hsa-miR-3162-3p,
hsa-miR-3173-3p, hsa-miR-3189-3p, hsa-miR-3200-3p, hsa-miR-320a-3p, hsa-miR-320b, hsa-miR-320c, hsa-miR-320d, hsa-miR-335-5p, hsa-miR-339-3p, hsa-miR-3613-3p, hsa-miR-3622a-3p, hsa-miR-3681-5p, hsa-miR-3689a-3p, hsa-miR-3689b-3p, hsa-miR-3689c, hsa-miR-3689d, hsa-miR-3691-5p, hsa-miR-3714, hsa-miR-378a-5p, hsa-miR-3934-5p, hsa-miR-429, hsa-miR-4428, hsa-miR-4429, hsa-miR-4433b-3p, hsa-miR-4448,
hsa-miR-4485-5p, hsa-miR-4521, hsa-miR-4632-3p, hsa-miR-4635, hsa-miR-4662a-5p, hsa-miR-4668-5p, hsa-miR-4685-5p, hsa-miR-4689, hsa-miR-4698, hsa-miR-4707-5p, hsa-miR-4710, hsa-miR-4713-5p, hsa-miR-4722-5p, hsa-miR-4728-3p, hsa-miR-4728-5p, hsa-miR-4736, hsa-miR-4747-5p, hsa-miR-4757-5p, hsa-miR-4763-3p, hsa-miR-4764-5p, hsa-miR-4779, hsa-miR-4784, hsa-miR-5003-3p, hsa-miR-5194, hsa-miR-5196-5p,
hsa-miR-532-3p, hsa-miR-548aj-5p, hsa-miR-548aw, hsa-miR-548f-5p, hsa-miR-548g-5p, hsa-miR-548x-5p, hsa-miR-5587-3p, hsa-miR-6078, hsa-miR-6134, hsa-miR-615-5p, hsa-miR-640, hsa-miR-663b, hsa-miR-6738-5p, hsa-miR-6744-3p, hsa-miR-6747-3p, hsa-miR-6763-3p, hsa-miR-6779-5p, hsa-miR-6780a-5p, hsa-miR-6784-3p, hsa-miR-6785-5p, hsa-miR-6790-3p, hsa-miR-6799-5p, hsa-miR-6802-3p, hsa-miR-6808-5p, hsa-miR-6815-5p,
hsa-miR-6821-3p, hsa-miR-6837-5p, hsa-miR-6843-3p, hsa-miR-6848-3p, hsa-miR-6849-5p, hsa-miR-6851-5p, hsa-miR-6858-5p, hsa-miR-6862-3p, hsa-miR-6865-5p, hsa-miR-6871-5p, hsa-miR-6878-3p, hsa-miR-6879-5p, hsa-miR-6881-5p, hsa-miR-6883-5p, hsa-miR-6886-5p, hsa-miR-6891-5p, hsa-miR-6893-5p, hsa-miR-7106-5p, hsa-miR-7113-5p, hsa-miR-7150, hsa-miR-764, hsa-miR-765, hsa-miR-7854-3p, hsa-miR-8084, hsa-miR-873-5p,
hsa-miR-877-5p, hsa-miR-9-3p, hsa-miR-93-5p, hsa-miR-940, hsa-miR-9500
